Organism: Xenopus laevis
Source: Gene Ontology annotations
Aspect: biological process
Evidence codes: IEA electronic annotation; IMP mutant phenotype; ISS sequence or structural similarity

Genes annotated directly (5):
- pou5f3.3.L (POU class 5 homeobox 3, gene 3 L homeolog): acts upstream of or within, IMP PMID:16860542
- dand5.S (DAN domain family member 5, BMP antagonist S homeolog): acts upstream of or within, IEA
- dand5.L (DAN domain family member 5, BMP antagonist L homeolog): acts upstream of or within, IEA
- cer1.S (cerberus 1, DAN family BMP antagonist S homeolog): acts upstream of or within, IEA; ISS PMID:9660951
- pou5f3.2.L (POU class 5 homeobox 3, gene 2 L homeolog): acts upstream of or within, IMP PMID:16860542; IMP PMID:18922797

GO term: negative regulation of activin receptor signaling pathway
Any process that stops, prevents, or reduces the frequency, rate or extent of the activity of any activin receptor signaling pathway.
Identifier: GO:0032926
Synonyms: down regulation of activin receptor signaling pathway; down-regulation of activin receptor signaling pathway; downregulation of activin receptor signaling pathway; negative regulation of activin receptor signalling pathway
Parent terms: is a regulation of activin receptor signaling pathway; is a negative regulation of transmembrane receptor protein serine/threonine kinase signaling pathway
Regulates: negatively regulates activin receptor signaling pathway
Child terms with annotated genes: negative regulation of nodal signaling pathway (2)
